# Cytochrome p450 - mito clan (CYP450-MITO)

Organism: Drosophila melanogaster
Source: FlyBase gene groups

Members (12):
- Cyp12c1 (Cytochrome P450 12c1)
- Cyp12a4 (Cytochrome P450 12a4)
- Cyp49a1 (Cytochrome P450 49a1)
- shd (shade)
- Cyp12d1-d (Cytochrome P450 12d1 distal)
- dib (disembodied)
- Cyp12d1-p (Cytochrome P450 12d1 proximal)
- Cyp12a5 (Cytochrome P450 12a5)
- Cyp12b2 (Cytochrome P450 12b2)
- sad (shadow)
- Cyp301a1 (Cytochrome P450 301a1)
- Cyp12e1 (Cytochrome P450 12e1)

Identifier: FBgg0001697
Parent terms: subgroup of Cytochrome p450 (CYP450)
